Pathway: p53 pathway feedback loops 2
Species: Rattus norvegicus
Database: PANTHER Pathway, Enrichment Map gene sets
Identifier: P04398
Note: members projected from human orthologs

Genes (38):
- Nras (NRAS proto-oncogene, GTPase)
- Ccne1 (cyclin E1)
- Pik3c2g (phosphatidylinositol-4-phosphate 3-kinase, catalytic subunit type 2 gamma)
- Akt1 (AKT serine/threonine kinase 1)
- Tp53 (tumor protein p53)
- Mapk11 (mitogen-activated protein kinase 11)
- Tp73 (tumor protein p73)
- Pik3cg (phosphatidylinositol-4,5-bisphosphate 3-kinase, catalytic subunit gamma)
- Ppp2cb (protein phosphatase 2 catalytic subunit beta)
- Cdkn1a (cyclin-dependent kinase inhibitor 1A)
- Siah1 (siah E3 ubiquitin protein ligase 1)
- Mapk13 (mitogen activated protein kinase 13)
- Kras (KRAS proto-oncogene, GTPase)
- Hras (HRas proto-oncogene, GTPase)
- Pik3r5 (phosphoinositide-3-kinase, regulatory subunit 5)
- Pik3cd (phosphatidylinositol-4,5-bisphosphate 3-kinase, catalytic subunit delta)
- Rb1 (RB transcriptional corepressor 1)
- Tp63 (tumor protein p63)
- Pik3cb (phosphatidylinositol-4,5-bisphosphate 3-kinase, catalytic subunit beta)
- Pten (phosphatase and tensin homolog)
- Mapk12 (mitogen-activated protein kinase 12)
- Pik3r2 (phosphoinositide-3-kinase regulatory subunit 2)
- Cdk2 (cyclin dependent kinase 2)
- Pik3r1 (phosphoinositide-3-kinase regulatory subunit 1)
- Akt2 (AKT serine/threonine kinase 2)
- Pik3c3 (phosphatidylinositol 3-kinase, catalytic subunit type 3)
- Rbl1 (RB transcriptional corepressor like 1)
- Ppp2ca (protein phosphatase 2 catalytic subunit alpha)
- Pdpk1 (3-phosphoinositide dependent protein kinase-1)
- Pik3r3 (phosphoinositide-3-kinase regulatory subunit 3)
- Mapk14 (mitogen activated protein kinase 14)
- Pik3c2a (phosphatidylinositol-4-phosphate 3-kinase, catalytic subunit type 2 alpha)
- Pik3c2b (phosphatidylinositol-4-phosphate 3-kinase, catalytic subunit type 2 beta)
- Akt3 (AKT serine/threonine kinase 3)
- Ccng1 (cyclin G1)
- Ctnnb1 (catenin beta 1)
- Atr (ATR checkpoint kinase)
- Atm (ATM serine/threonine kinase)
